high-affinity sodium:dicarboxylate symporter activity
Caenorhabditis elegans, Gene Ontology annotations

Enables the transfer of a solute or solutes from one side of a membrane to the other according to the reaction: dicarboxylate(out) + Na+(out) = dicarboxylate(in) + Na+(in). In high-affinity transport the transporter is able to bind the solute even if it is only present at very low concentrations.

Identifier: GO:0015362
Synonyms: high affinity sodium:dicarboxylate symporter activity
Parent terms: is a sodium:dicarboxylate symporter activity
Aspect: molecular function
Evidence codes: IDA direct assay

Genes annotated directly (1):
- nac-3 (Sodium-dependent high-affinity dicarboxylate transporter 3): enables, IDA PMID:12480943
